Organism: Homo sapiens
Source: Enrichr library Virus-Host PPI P-HIPSTer 2020
Set type: human proteins that interact, or are predicted to interact, with a virus or viral protein
Resource: http://phipster.org/

Genes (32):
SFN, STAT3, SRC, GRB2, YWHAQ, YWHAZ, CDK2, STAT1, ATM, BRCA1, MDM2, CTNNB1, NPM1, RB1, UBC, CSNK2A1, PCNA, TERF1, YWHAB, PRKAA1, RBL2, NRXN3, NRXN1, FN1, RBL1,
YWHAE, VHL, ESR1, APP, YWHAG, NRXN2, YWHAH

Set: Crimean-Congo hemorrhagic fever virus glycoprotein precursor
